GO Biological Process Annotations 2023
Organism: Homo sapiens
Source: Harmonizome
curated annotations of genes with biological processes

## negative regulation of female gonad development
Any process that stops, prevents, or reduces the frequency, rate or extent of female gonad development. (Gene Ontology, GO_2000195)
Genes: WT1

## nucleoside salvage
Any process which produces a nucleotide, a nucleobase linked to either beta-D-ribofuranose (ribonucleoside) or 2-deoxy-beta-D-ribofuranose (a deoxyribonucleotide), from derivatives of it without de novo synthesis. (Gene Ontology, GO_0043174)
Genes: HPRT1, PGM2, TK1, UCKL1

## positive regulation of polynucleotide adenylyltransferase activity
Genes: PABPN1

## protein nucleotidylation
The addition of a nucleotide to a protein amino acid. (Gene Ontology, GO_0018175)
Genes: RLIG1, FICD, SELENOO

## oligodendrocyte apoptotic process
Any apoptotic process in an oligodendrocyte. Oligodendrocytes belong to a class of large neuroglial (macroglial) cells in the central nervous system, where they form the insulating myelin sheath of axons. (Gene Ontology, GO_0097252)
Genes: TNFRSF21, TP53

## ER to Golgi ceramide transport
The directed movement of a ceramide from the endoplasmic reticulum (ER) to the Golgi. Ceramides are a class of lipid composed of sphingosine linked to a fatty acid. (Gene Ontology, GO_0035621)
Genes: CERT1, GLTP, PLEKHA8P1, SGPP1

## diadenosine tetraphosphate metabolic process
The chemical reactions and pathways involving diadenosine tetraphosphate, a derivative of the nucleoside adenosine with four phosphate groups attached. (Gene Ontology, GO_0015965)
Genes: GARS1, KARS1

## Peyer's patch morphogenesis
The process in which a Peyer's patch is generated and organized. Peyer's patches are typically found as nodules associated with gut epithelium with distinct internal structures including B- and T-zones for the activation of lymphocytes. (Gene Ontology, GO_0061146)
Genes: RET

## stilbene metabolic process
The chemical reactions and pathways involving stilbenes, a class of polyketides formed from a molecule of cinnamic acid and three molecules of malonyl-CoA. (Gene Ontology, GO_0009810)
Genes: EPHX2

## ribonucleoside diphosphate catabolic process
The chemical reactions and pathways resulting in the breakdown of a ribonucleoside diphosphate, a compound consisting of a nucleobase linked to a ribose sugar esterified with diphosphate on the sugar. (Gene Ontology, GO_0009191)
Genes: NUDT5

## bilirubin transport
Genes: ABCC2

## imidazole-containing compound metabolic process
The chemical reactions and pathways involving imidazoles, five-membered organic heterocycle containing two nitrogen atoms at positions 1 and 3, or any of its derivatives; compounds containing an imidazole skeleton. (Gene Ontology, GO_0052803)
Genes: HNMT, SLC22A3, SLC29A4, TRH

## regulation of proton transport
Any process that modulates the frequency, rate or extent of proton transport into, out of or within a cell, or between cells, by means of some agent such as a transporter or pore. (Gene Ontology, GO_0010155)
Genes: PHB2, PPIF, SPHK2

## protein K33-linked deubiquitination
A protein deubiquitination process in which a K33-linked ubiquitin chain, i.e. a polymer of ubiquitin formed by linkages between lysine residues at position 33 of the ubiquitin monomers, is removed from a protein. (Gene Ontology, GO_1990168)
Genes: OTUD6A, TNFAIP3, YOD1, ZRANB1

## nucleoside monophosphate biosynthetic process
The chemical reactions and pathways resulting in the formation of a nucleoside monophosphate, a compound consisting of a nucleobase linked to a deoxyribose or ribose sugar esterified with phosphate on the sugar. (Gene Ontology, GO_0009124)
Genes: ADK

## dermatan sulfate biosynthetic process
The chemical reactions and pathways resulting in the formation of dermatan sulfate, any glycosaminoglycan with repeats consisting of beta-(1,4)-linked L-iduronyl-beta-(1,3)-N-acetyl-D-galactosamine 4-sulfate units. (Gene Ontology, GO_0030208)
Genes: CHST12, CHST14, DSE, DSEL, UST

## regulation of steroid hormone secretion
Any process that modulates the frequency, rate or extent of steroid hormone secretion. (Gene Ontology, GO_2000831)
Genes: GDF9

## phosphatidylethanolamine catabolic process
The chemical reactions and pathways resulting in the breakdown of phosphatidylethanolamine, any of a class of glycerophospholipids in which a phosphatidyl group is esterified to the hydroxyl group of ethanolamine. (Gene Ontology, GO_0046338)
Genes: PLA2G15, PLA2G6, PNPLA8

## negative regulation of connective tissue replacement
Genes: PPARG

## farnesyl diphosphate biosynthetic process, mevalonate pathway
Genes: HMGCS1, HMGCS2

## negative regulation of astrocyte activation
Genes: LDLR, NR1D1, TREM2

## metanephric interstitial fibroblast differentiation
Genes: OXSR1

## spermidine transport
Genes: SLC18B1, SLC22A1, SLC22A2, SLC22A3

## cyclic nucleotide catabolic process
The chemical reactions and pathways resulting in the breakdown of a cyclic nucleotide, a nucleotide in which the phosphate group is in diester linkage to two positions on the sugar residue. (Gene Ontology, GO_0009214)
Genes: PDE2A, PDE9A

## catechol-containing compound biosynthetic process
The chemical reactions and pathways resulting in the formation of catechol-containing compounds. Catechol is a compound containing a pyrocatechol nucleus or substituent. (Gene Ontology, GO_0009713)
Genes: PAH, PNMT

## ribose phosphate metabolic process
The chemical reactions and pathways involving ribose phosphate, any phosphorylated ribose sugar. (Gene Ontology, GO_0019693)
Genes: DDR2, G6PD, NUDT14, NUDT5

## 10-formyltetrahydrofolate catabolic process
The chemical reactions and pathways resulting in the breakdown of 10-formyltetrahydrofolate, the formylated derivative of tetrahydrofolate. (Gene Ontology, GO_0009258)
Genes: AASDHPPT, ALDH1L1, ALDH1L2

## epicardium-derived cardiac fibroblast cell differentiation
Genes: TGFBR3

## regulation of protein folding
Any process that modulates the frequency, rate or extent of protein folding. (Gene Ontology, GO_1903332)
Genes: DNAJB2, GRN, HSPA5, POFUT2

## sphingomyelin catabolic process
The chemical reactions and pathways resulting in the breakdown of sphingomyelin, N-acyl-4-sphingenyl-1-O-phosphorylcholine. (Gene Ontology, GO_0006685)
Genes: SMPD1, SMPD2, SMPD3, SMPD4, SMPDL3A

